Transcription factor: ceh-36 (Homeobox protein ceh-36)
Species: Caenorhabditis elegans
Database: TFLink, small- and large-scale evidence

Targets (29):
- ajm-1 (Apical junction molecule;Apical junction molecule ajm-1)
- atx-2 (Ataxin-2 homolog;Sm domain-containing protein)
- ccdc-47 (PAT complex subunit CCDC47)
- dad-1 (Dolichyl-diphosphooligosaccharide--protein glycosyltransferase subunit dad-1)
- ears-2 (Nondiscriminating glutamyl-tRNA synthetase EARS2, mitochondrial)
- eif-3.C (Eukaryotic translation initiation factor 3 subunit C)
- gcy-33 (Soluble guanylate cyclase gcy-33;guanylate cyclase)
- hach-1 (3-hydroxyisobutyryl-CoA hydrolase, mitochondrial)
- idhg-1 (Isocitrate dehydrogenase)
- let-805 (Fibronectin type-III domain-containing protein;SHOCT domain-containing protein)
- lev-9 (Protein lev-9)
- mlcd-1 (Malonyl-CoA decarboxylase, mitochondrial)
- mom-1 (Protein-serine O-palmitoleoyltransferase porcupine)
- mrpl-23 (Large ribosomal subunit protein uL23m)
- mrps-28 (Mitochondrial Ribosomal Protein, Small)
- nmad-1 (DNA N6-methyl adenine demethylase)
- pcrg-1 (Parkin coregulated gene protein homolog)
- pqn-80 (HUN domain-containing protein;Hpc2-related domain-containing protein)
- rnf-121 (E3 ubiquitin ligase rnf-121)
- rpl-3 (Large ribosomal subunit protein uL3)
- sec-15 (Exocyst complex component 6)
- snf-7 (Transporter)
- spcs-3 (Signal peptidase complex subunit 3)
- spe-48 (UBA domain-containing protein)
- sre-23 (Serpentine Receptor, class E (Epsilon))
- tpra-1 (Transmembrane protein adipocyte-associated 1 homolog)
- tre-1 (Trehalase)
- twk-5 (Potassium channel domain-containing protein)
- wrt-3 (Warthog protein 3)
